InterPro Predicted Protein Domain Annotations
Organism: Homo sapiens
Source: Harmonizome
Protein domains predicted for gene products based on sequence similarity to known domain signatures

PRIM1 (DNA primase, small subunit, eukaryotic/archaeal)
HLCS (Biotin--acetyl-CoA-carboxylase ligase)
USO1 (Vesicle tethering protein p115-like)
KATNAL2 (Katanin p60 ATPase-containing subunit A-like 2)
PA2G4 (Proliferation-associated protein 1)
PDHB (Pyruvate dehydrogenase E1 component subunit beta)
ERAL1, RBFA, RPS3 (K homology domain-like, alpha/beta)
FGFR1, FGFR2, FGFR3, FGFR4 (Fibroblast growth factor receptor family)
PHF5A (PHF5-like)
DBT, DLAT, PDHX (E3-binding domain)
SMARCAL1 (Annealing helicase HARP)
KCNC3 (Potassium channel, voltage dependent, Kv3.3)
TAF11 (TAFII28-like protein)
SUCLA2, SUCLG2 (Succinyl-CoA synthetase, beta subunit)
PLK3 (Serine/threonine-protein kinase Plk3)
ACTL7A (Actin-like protein 7A)
TET1, TET2, TET3 (2OGFeDO domain, nucleic acid-modifying type)
URB1 (Nucleolar pre-ribosomal-associated protein 1, N-terminal)
RGR (Retinal pigment epithelium GPCR)
LEPROT, LEPROTL1 (Vacuolar protein sorting 55)
MYDGF (Uncharacterised protein family UPF0556)
PEX14 (Peroxisomal membrane protein 14)
CCDC59 (Thyroid transcription factor 1-associated protein 26)
ABCE1, DPYD, ETFDH, NDUFS8, SDHB (4Fe-4S ferredoxin-type, iron-sulphur binding domain)
PISD (Phosphatidylserine decarboxylase-related)
ACP1 (Protein-tyrosine phosphatase, low molecular weight)
ARR3, ARRB1, ARRB2, SAG (Arrestin, N-terminal)
CEP57, CEP57L1 (Centrosomal protein 57kDa)
SPINK1, SPINK9 (Proteinase inhibitor I1, Kazal metazoa)
HAT1 (Histone acetyltransferase type B, catalytic subunit)
